# RNA polymerase complex

Organism: Aspergillus nidulans FGSC A4
Source: Gene Ontology annotations
Aspect: cellular component
Evidence codes: IEA electronic annotation

Any complex that possesses RNA polymerase activity; generally comprises a catalytic subunit and one or more additional subunits.

Genes annotated directly (1):
- ANIA_10362 (DNA-directed RNA polymerase II subunit RPB4): part of, IEA

Further genes annotated to more specific terms (70):
ANIA_09120 ANIA_04283 ANIA_01538 ANIA_00292 ANIA_00154 ANIA_01447 ANIA_09102 ANIA_08201 ANIA_04219 ANIA_09125 ANIA_07608 ANIA_10970 ANIA_01353 ANIA_07246 ANIA_04570 ANIA_10755 ANIA_02415 ANIA_03907 ANIA_09091 kin28 ANIA_00138 ANIA_05894 ANIA_03033 ANIA_01369 ANIA_01668
ANIA_04269 ANIA_10316 ANIA_09436 ANIA_05569 ANIA_11128 ANIA_02769 ANIA_02235 ANIA_11056 ANIA_00989 ANIA_02211 ANIA_02747 ANIA_11183 ANIA_07559 ANIA_01494 ANIA_00083 ANIA_10317 ANIA_10855 ANIA_02283 ANIA_01645 ANIA_02717 ANIA_00809 ANIA_02135 ANIA_03166 ANIA_03933 ANIA_04790
ANIA_00816 toa2 ANIA_06166 ANIA_07015 ccr4 ANIA_08232 rpc82 ANIA_11406 ANIA_07609 ANIA_00752 ANIA_06558 ANIA_00321 ANIA_06252 ANIA_00794 ANIA_00260 ANIA_00192 ANIA_01521 ANIA_06217 ANIA_05498 ANIA_05910

Identifier: GO:0030880
Synonyms: multisubunit RNA polymerase
Parent terms: is a transferase complex, transferring phosphorus-containing groups; is a intracellular protein-containing complex
Child terms with annotated genes: DNA-directed RNA polymerase complex (68); RNA-directed RNA polymerase complex (3)
